Organism: Xenopus laevis
Source: Gene Ontology annotations
Aspect: biological process
Evidence codes: IEA electronic annotation

Genes annotated directly (1):
- supt5h.S (SPT5 homolog, DSIF elongation factor subunit S homeolog): acts upstream of or within, IEA

Further genes annotated to more specific terms (30):
cdc73.L, cdc73.S, ctr9.S, eaf1.L, eaf1.S, eaf2.L, eaf2.S, ell.L, ell.S, ell2.L, ell2.S, ell3.L, ell3.S, eloa.L, eloa.S, elob.L, eny2.L, eny2.S, gtf2f2.S, leo1.L, leo1.S, paf1.L, skic8.L, supt4h1.L, supt6h.L,
tcea1.L, tcea1.S, tcea2.S, tcea3.S, tefm.L

GO term: DNA-templated transcription elongation
The extension of an RNA molecule after transcription initiation and promoter clearance at a DNA-dependent RNA polymerase promoter by the addition of ribonucleotides catalyzed by an RNA polymerase.
Identifier: GO:0006354
Synonyms: DNA-dependent transcription, elongation; DNA-templated transcription, elongation; transcription elongation, DNA-dependent; transcriptional elongation, DNA-dependent
Parent terms: is a RNA biosynthetic process; part of DNA-templated transcription
Child terms with annotated genes: transcription elongation by RNA polymerase II (29); transcription elongation by mitochondrial RNA polymerase (1)
